# ACCCUGU

Organism: Mus musculus
Source: miEAA, miRBase Seed family mature

microRNAs (2):
mmu-miR-10b-5p mmu-miR-10a-5p
